Organism: Drosophila melanogaster
Source: Gene Ontology annotations
Aspect: biological process
Evidence codes: IBA biological aspect of ancestor; IEA electronic annotation; ISS sequence or structural similarity

Genes annotated directly (3):
- Cox10 (Cytochrome c oxidase assembly factor 10): involved in, IBA; IEA
- CG5532 (uncharacterized protein): involved in, ISS
- CG3803 (uncharacterized protein): involved in, IEA; ISS; IBA

GO term: heme A biosynthetic process
The chemical reactions and pathways resulting in the formation of heme A, a derivative of heme found in cytochrome aa3.
Identifier: GO:0006784
Synonyms: haem A biosynthesis; haem A biosynthetic process; heme A anabolism; heme A biosynthesis; heme A formation; heme A synthesis
Parent terms: is a heme biosynthetic process
